# MPT_INCREASED_TUMOR_LATENCY

Organism: Mus musculus
Source: MSigDB 2026.2.Mm, tumour phenotype ontology

later onset of tumor occurrence than expected

Members (7):
Cacfd1, Ifng, Mgat5, Msh2, Prf1, Trem1, Trp53

Exact source: MP:0009828
